Organism: Canis lupus familiaris
Source: Gene Ontology annotations
Aspect: biological process
Evidence codes: IBA biological aspect of ancestor; IEA electronic annotation

Genes annotated directly (2):
- PEX19 (peroxisomal biogenesis factor 19): involved in, IBA; IEA
- PEX3 (peroxisomal biogenesis factor 3): involved in, IBA; IEA

GO term: protein import into peroxisome membrane
The targeting of proteins into the peroxisomal membrane. The process is not well understood, but both signals and mechanism differ from those involved in peroxisomal matrix protein import.
Identifier: GO:0045046
Synonyms: peroxisome membrane protein import; protein transport into peroxisome membrane
Parent terms: is a intracellular protein transport; is a peroxisomal membrane transport; is a protein localization to membrane; is a protein localization to peroxisome; is a establishment of protein localization to peroxisome; is a establishment of protein localization to membrane
